Organism: Homo sapiens
Source: Harmonizome dataset HMDB Metabolites of Enzymes
Set type: metabolite
Association: protein-metabolite associations by manual literature curation
Measurement: association by literature curation

Genes (34):
- LPL (lipoprotein lipase)
- SLC27A1 (solute carrier family 27 member 1)
- CD36 (CD36 molecule (CD36 blood group))
- MOGAT3 (monoacylglycerol O-acyltransferase 3)
- MOGAT2 (monoacylglycerol O-acyltransferase 2)
- PNPLA4 (patatin like domain 4, phospholipase and triacylglycerol lipase)
- LIPG (lipase G, endothelial type)
- LIPC (lipase C, hepatic type)
- CPT1B (carnitine palmitoyltransferase 1B)
- PNPLA3 (patatin like domain 3, 1-acylglycerol-3-phosphate O-acyltransferase)
- DGAT2 (diacylglycerol O-acyltransferase 2)
- CPT2 (carnitine palmitoyltransferase 2)
- APOE (apolipoprotein E)
- PNLIP (pancreatic lipase)
- P4HB (prolyl 4-hydroxylase subunit beta)
- APOA1 (apolipoprotein A1)
- APOA4 (apolipoprotein A4)
- CES1 (carboxylesterase 1)
- LIPE (lipase E, hormone sensitive type)
- MOGAT1 (monoacylglycerol O-acyltransferase 1)
- CPT1A (carnitine palmitoyltransferase 1A)
- PNLIPRP1 (pancreatic lipase related protein 1)
- APOA5 (apolipoprotein A5)
- CETP (cholesteryl ester transfer protein)
- APOB (apolipoprotein B)
- LIPA (lipase A, lysosomal acid type)
- MGLL (monoglyceride lipase)
- LIPF (lipase F, gastric type)
- APOC3 (apolipoprotein C3)
- MTTP (microsomal triglyceride transfer protein)
- DGAT1 (diacylglycerol O-acyltransferase 1)
- PLB1 (phospholipase B1)
- PNLIPRP2 (pancreatic lipase related protein 2 (gene/pseudogene))
- CEL (carboxyl ester lipase)

Gene list: TG(24:1(15Z)/22:2(13Z,16Z)/18:3(9Z,12Z,15Z))
Link: http://www.hmdb.ca/metabolites/HMDB52246
